Organism: Homo sapiens
Source: ChEA3 tissue library, skin
Content: genes co-expressed with the factor in samples of this tissue

Co-expressed genes (300):
SNRK, ZBTB16, PDK4, TXNIP, DEPTOR, TG, DUSP1, FOXO3, H6PD, LAMB4, TGFBR3, FAM13A, LONRF1, BTG1, GPCPD1, TSC22D3, FOSL2, PNRC1, HIPK3, KY, TACC2, CREBRF, TRIM35, GOLGA8N, DENND4C,
TMT1A, RP11-718M20.5, FBXL3, CH507-42P11.8, LYVE1, PER1, KIF13B, RHOB, PIK3R1, IRS2, KLF4, PLEKHG1, ABCA8, AVPR1A, CRY2, SVIL, CD302, BLTP1, CFD, RP11-98L5.5, ZC3H6, SPTBN2, PLN, NOVA2, KDM7A,
SLC25A36, SLC12A2, KLHL24, ZEB2, ENSAP1, CEBPD, SCARA5, THBD, MTURN, INSR, RORC, BRAF, AHNAK2, ANGPTL1, HS3ST4, SLC25A27, SIK2, SYNE1, SOS2, NFKBIZ, MMRN2, KDM3A, RALGAPA1, FBXO32, SEL1L,
RNF103, ACAP2, SORBS1, MEGF9, IL20RA, BEST2, VPS13C, AHR, LIFR, LRP4, ADH1B, KLF11, FOS, C7, ZBTB20, N4BP2L2, ITGA9, SCGB2A2, SPTBN1, TBC1D8, CLUHP6, SYNM, ARHGEF12, PPP1R1B, CLDN5,
MGP, ATG2B, ZNRF2, MED13L, TRIM4, CILP, PCGF5, ARHGAP5, FAM107A, BACH1, RUFY3, SLC46A2, IRX3, GGTA1P, PTK2B, RALGAPA2, PNPLA7, FOXO1, SMARCA2, KIDINS220, SCGB1D2, FLG, MEF2A, ECM2, GRIFIN,
PAPLN, SELENOP, SECISBP2L, GCSAM, ATP6V1B1, BCL6, GAS7, HES1, KLF13, UBR3, VPS13D, NAMPT, RSRP1, CPEB4, RAPH1, PROS1, TMEM167B, GPR146, ITPR2, SEMA3G, SBF2, SPARCL1, IL34, MXI1, PPM1A,
PPM1L, AQP1, ELF1, COBL, ARHGEF10L, PDZD2, OXR1, NR3C2, MAN1A1, PUM2, AHNAK, FGD4, SPON1, CTSO, TAMALIN, MEF2C, EIF2AK3, RP11-17E4.1, LAMA2, EPS15, UBN2, GPD1L, RGPD5, WDFY3, FOSB,
RBL2, DEPP1, JAK2, ISM1, DMXL1, LRRC26, TANC1, MON2, CNOT6L, CYP4X1, BCL2, ESYT2, PRKAR1A, SMPDL3A, ANK2, PDE4D, FLG2, ATP13A4, SERINC1, FCHO2, ABCA5, SIK1, ACKR1, ARID1B, FBXL4,
SPRY1, TRPS1, PIK3CA, BRWD1, PLSCR4, TSNARE1, GPR157, SH3BGRL2, GDF10, AFF4, REV3L, EVA1C, MAP3K2, CLK1, N4BP2L1, GULOP, MEDAG, RP11-731D1.3, CYBRD1, SESN1, PPP2R5A, SP8, ZBTB10, PPP1R12B, PLA2R1,
CTBS, SCEL, FCGBP, PLD1, DST, AGO4, CRYBG3, LACRT, SYNPO2, CASZ1, CHD2, CBX7, SPG11, TBC1D4, CHRDL1, HERC1, PNPLA8, DCN, DGKH, GOLGB1, IL18R1, RICTOR, PDLIM3, MGAT4A, EPPK1,
NFIA, SLC44A1, ZNF704, DDHD2, AKAP19, IGF1, SYNE2, CPE, ERAP1, IRX5, RP11-211G3.2, DES, RRAGD, FYCO1, SNRPGP4, ABCA9, PCMTD2, TC2N, OGA, ZKSCAN1, CHCHD4P2, NOTCH3, PKD1P1, USP54, HOMER2,
EDEM3, RPS6KA3, PCF11, ARSD, CKMT2, ELK4, ZNF652, FCGRT, TMEM59, TGM5, SGCG, DMD, ZNF654, ATOSA, PALMD, APPL1, CDON, EPN2, HIP1R, RP11-208G20.3, ATP8B4, PLIN1, RNF13, LRCH1, SASH1

Transcription factor: KLF9 (KLF transcription factor 9)
